# Runt domain transcription factors (RUNT)

Organism: Drosophila melanogaster
Source: FlyBase gene groups

Members (4):
lz, RunxB, run, RunxA

Identifier: FBgg0000766
Parent terms: subgroup of Immunoglobulin fold transcription factors (IG-TF); subgroup of Core binding factor (CBF)
